positive regulation of autophagy
Mus musculus, miEAA, miRPathDB GO Biological process mature

microRNAs (1):
- mmu-miR-16-5p
